microRNA set: SLC25A20
Species: Homo sapiens
Database: miEAA, NPInter mature

microRNAs (8):
hsa-miR-15b-5p, hsa-miR-16-1-3p, hsa-miR-195-3p, hsa-miR-324-3p, hsa-miR-338-3p, hsa-miR-424-5p, hsa-miR-497-3p, hsa-miR-503-3p
